Organism: Homo sapiens
Source: ChEA3 tissue library, breast
Content: genes co-expressed with the factor in samples of this tissue

Co-expressed genes (300):
ZNF843 FDXACB1 ZNF583 CFAP68 CH17-60O17.11 IGHVII-44-2D SCIMP FAM229B IZUMO2 LRRC37A5P RFTN2 AC019109.1 TLL2 CTD-2651B20.5 HMGB1P39 FAM161A CFL1P1 TNFRSF9 OR7D2 RYR3 ZBTB8B SUN3 LILRA5 FAM131A AC025335.1
ZNF566 MTND2P12 TUBB8P10 SLC60A2 GLB1L ZNF529 CEP19 ARHGAP42P5 PRR23C TRMT10B MRLN CFAP107 RP11-597D13.7 TUBB3P1 SPMIP8 MLECP1 ANXA13 CATSPER2P1 PIGBOS1 CTD-2006C1.13 RP1-34L19.1 ARPIN GOLGA8VP FAM90A24 RUNX3
LHX9 LRRC2 MROH8 ASB18 AIRE ZNF835 MYL10 ABCB5 USP17L11 BST1 FRMPD3 ZNF660 ARHGAP42P4 BRDT RP11-515E23.1 DENND2A ZNF568 HSPE1P10 USP17L9P LRRIQ1 USP17L15 ZNF90 AC005154.7 ANKRD45 AS3MT
TAF3 NKAIN3 FRMPD2 ZNF726 BNIP3P28 CCNB3P1 ZNF716 POLR3K SMCO4 KIF6 AICDA ZNF382 UGT3A1 PSORS1C1 CRIPTO L1TD1 HSP90AB7P DUX4L32 CFAP299 CPT1C SLC44A3-AS1 SLC35F4 MST1L GRK4 NICN1
USP17L6P EBPL CTD-2521M24.4 HMGB3P2 ZNF724 RP11-485B17.10 THSD7B IL10 CPNE6 CALN1 RP11-34P1.1 RPH3A FAM90A4P TUBB1P1 LRP2BP RP11-811I15.1 RP11-432M8.5 RASGRP4 ZFPM2 CLEC4GP1 TCF23 PSPN GABRG3 RP11-687F6.4 RP11-15G8.1
ZNF101 DUSP28 AC017081.2 NPFFR1 FRMPD2B USP17L8 MADCAM1 RP11-321E2.2 CTBP2P4 MTND1P10 OR7E155P STRADBP1 XRCC6P5 PNPLA1 RP11-191H23.1 RP11-344A7.1 LRRC74A CEACAM20 AADACL3 NKX2-4 TP53TG5 RP11-567B20.1 TUBB8P11 RP11-61K20.1 RP11-384D10.1
RP11-301G19.2 LRRC49 FAM90A22 AK6P1 COQ6 RP11-46P12.1 RP11-46D6.4 POLN SLC26A8 RP11-46D6.5 SPEM1 POLR3GP2 LL22NC03-84E4.11 OR10AA1P OR2AQ1P SPEM2 RP11-446H18.1 CIMIP2A RPL7P22 AC018735.1 HOGA1 IFNWP4 ZNF713 RP11-23B5.2 CTD-2037K23.1
RP11-537H15.4 SAPCD2P3 SYT15 RP11-56P9.6 HIGD1AP17 LRTOMT SGTB IDO2 MTCO1P25 RP11-762H8.2 GSTA11P MAK RP11-505K9.4 IGHEP1 FTLP6 VNN3P CTD-2126E3.5 MDS2 PPIL3 MTCP1 KRT18P38 RP11-72M10.4 SLC13A3 RPS6P20 BSND
RP11-211A18.1 EIF4E1B PSORS1C2 SPZ1 PKNOX1 CRYZL1 RP11-640M9.4 OR13K1P POU4F3 FBXO36 ATP1A4 PRDM7 AGMO NF1P6 GLRA2 OR7E111P AP4S1 CEP41 TRMT9B AP000721.4 RP11-586E1.1 RP11-622O11.5 BTN2A3P ZNF470 DRAXIN
OR5BJ1P C1orf167 TRIL HSFY1 SNUPN RP3-422G23.4 RP11-81B10.2 RP11-272G22.3 EFHC1 FFAR4 ZNF549 RP11-393N4.1 RP11-339B9.1 OR4C48P LYRM4 ZNF383 CTC-360J11.7 PTGES3L RP1-95L4.3 CCR4 RP1-40G4P.1 CA14 TMEM72 VSX1 NF1P8
HSPA12A RPS12P21 SLC27A5 TLCD5 PFN1P12 CTD-2530H12.5 RP11-111M22.2 TMEM132B DHODH CCL16 RP11-381O7.3 ASPA ZC3H12B CPQ SLC1A7 AC016712.1 RP1-296G17.3 RPLP0P2 RP11-250H24.6 RPL7P12 TMEM238L ZNF620 MATN1 RP11-192C21.1 SLC51B
RRN3P1 MSS51 LCE1A TAS2R4 OXCT2 ABC7-42404400C24.1 TCEANC RPL21P104 NUTF2P5 USP17L17 VSIG1 LRRC19 CYP3A43 PRPF38AP1 RPUSD4 ART4 NEXMIF APOBEC3D GFRAL SEC14L6 RP11-266L9.1 CRIPTO3 PRELID3A SLC25A34 OAZ3

Transcription factor: ZFP37 (ZFP37 zinc finger protein)
